Organism: Homo sapiens
Source: Enrichr library Pfam Domains 2019
Set type: genes whose proteins contain a domain or belong to a family
Resource: https://pfam.xfam.org/

Genes (17):
CLC, GRIFIN, LGALS1, LGALS12, LGALS13, LGALS14, LGALS16, LGALS2, LGALS3, LGALS4, LGALS7, LGALS7B, LGALS8, LGALS9, LGALS9B, LGALS9C, LGALSL

Gene list: Gal-bind lectin
